Organism: Homo sapiens
Source: Gene Ontology annotations
Aspect: biological process
Evidence codes: ISS sequence or structural similarity

Genes annotated directly (1):
- SCX (scleraxis bHLH transcription factor): involved in, ISS

Further genes annotated to more specific terms (12):
CDH11, DCHS1, EFNA1, GATA4, GJA5, HEY1, NOTCH1, OLFM1, RHOA, SMAD4, TBX20, ZFPM1

GO term: heart valve formation
The developmental process pertaining to the initial formation of a heart valve from unspecified parts. This process begins with the specific processes that contribute to the appearance of the discrete structure and ends when the structural rudiment is recognizable.
Identifier: GO:0003188
Parent terms: is a anatomical structure formation involved in morphogenesis; part of heart valve morphogenesis
Child terms with annotated genes: aortic valve formation (2); atrioventricular valve formation (7); pulmonary valve formation (2); endocardial cushion to mesenchymal transition involved in heart valve formation (1)
